Set: 8p11.2 deletion syndrome ORPHA:251066
Species: Homo sapiens
Database: Enrichr library Orphanet Augmented 2021
Set type: genes associated with a disease
Resource: http://www.orphadata.org/

Genes (101):
- ACSL6 (acyl-CoA synthetase long chain family member 6)
- ADD2 (adducin 2)
- AGTPBP1 (ATP/GTP binding carboxypeptidase 1)
- AHSP (alpha hemoglobin stabilizing protein)
- AKAP19 (A-kinase anchoring protein 19)
- ALAS2 (5'-aminolevulinate synthase 2)
- ANK1 (ankyrin 1)
- AQP10 (aquaporin 10)
- CA1 (carbonic anhydrase 1)
- CABP5 (calcium binding protein 5)
- CACNA1I (calcium voltage-gated channel subunit alpha1 I)
- CARNS1 (carnosine synthase 1)
- CDKN2D (cyclin dependent kinase inhibitor 2D)
- CLEC2L (C-type lectin domain family 2 member L)
- CMTM5 (CKLF like MARVEL transmembrane domain containing 5)
- CR1L (complement C3b/C4b receptor 1 like)
- DDX11L10 (DEAD/H-box helicase 11 like 10 (pseudogene))
- DMTN (dematin actin binding protein)
- EPB42 (erythrocyte membrane protein band 4.2)
- FXYD7 (FXYD domain containing ion transport regulator 7)
- GATA1 (GATA binding protein 1)
- GFI1B (growth factor independent 1B transcriptional repressor)
- GMPR (guanosine monophosphate reductase)
- GNAZ (G protein subunit alpha z)
- GP1BB (glycoprotein Ib platelet subunit beta)
- GP6 (glycoprotein VI platelet)
- GP9 (glycoprotein IX platelet)
- GYPA (glycophorin A (MNS blood group))
- GYPB (glycophorin B (MNS blood group))
- GYPE (glycophorin E (MNS blood group))
- HBA1 (hemoglobin subunit alpha 1)
- HBA2 (hemoglobin subunit alpha 2)
- HBB (hemoglobin subunit beta)
- HBBP1 (hemoglobin subunit beta pseudogene 1)
- HBD (hemoglobin subunit delta)
- HBG1 (hemoglobin subunit gamma 1)
- HBG2 (hemoglobin subunit gamma 2)
- HBM (hemoglobin subunit mu)
- HBQ1 (hemoglobin subunit theta 1)
- HBZ (hemoglobin subunit zeta)
- HEMGN (hemogen)
- HPCAL4 (hippocalcin like 4)
- IFIT1B (interferon induced protein with tetratricopeptide repeats 1B)
- INKA2 (inka box actin regulator 2)
- ITGA2B (integrin subunit alpha 2b)
- KCNH2 (potassium voltage-gated channel subfamily H member 2)
- KCNT1 (potassium sodium-activated channel subfamily T member 1)
- KEL (Kell metallo-endopeptidase (Kell blood group))
- KIAA0513 (KIAA0513)
- KLF1 (KLF transcription factor 1)
- KLHL34 (kelch like family member 34)
- LY6G6E (lymphocyte antigen 6 family member G6E (pseudogene))
- LY6G6F (lymphocyte antigen 6 family member G6F)
- MARCHF8 (membrane associated ring-CH-type finger 8)
- MFSD2B (MFSD2 lysolipid transporter B, sphingolipid)
- MPP1 (MAGUK p55 scaffold protein 1)
- MYL4 (myosin light chain 4)
- MYO18B (myosin XVIIIB)
- NFE2 (nuclear factor, erythroid 2)
- NT5M (5',3'-nucleotidase, mitochondrial)
- NTNG2 (netrin G2)
- OR2W3 (olfactory receptor family 2 subfamily W member 3)
- OSBP2 (oxysterol binding protein 2)
- PF4 (platelet factor 4)
- PIP4K2A (phosphatidylinositol-5-phosphate 4-kinase type 2 alpha)
- PIP4P2 (phosphatidylinositol-4,5-bisphosphate 4-phosphatase 2)
- PNMT (phenylethanolamine N-methyltransferase)
- PRKCQ (protein kinase C theta)
- PTP4A2P2 (PTP4A2 pseudogene 2)
- PTPN4 (protein tyrosine phosphatase non-receptor type 4)
- PYGM (glycogen phosphorylase, muscle associated)
- RASGRP2 (RAS guanyl releasing protein 2)
- RBFOX1 (RNA binding fox-1 homolog 1)
- RGS6 (regulator of G protein signaling 6)
- RHAG (Rh associated glycoprotein)
- RHD (Rh blood group D antigen)
- RIPOR2 (RHO family interacting cell polarization regulator 2)
- RNF10 (ring finger protein 10)
- RPH3A (rabphilin 3A)
- RUNDC3A (RUN domain containing 3A)
- SEC14L5 (SEC14 like lipid binding 5)
- SLC14A1 (solute carrier family 14 member 1 (Kidd blood group))
- SLC25A37 (solute carrier family 25 member 37)
- SLC4A1 (solute carrier family 4 member 1 (Diego blood group))
- SLC8A3 (solute carrier family 8 member A3)
- SLFN14 (schlafen family member 14)
- SMTNL1 (smoothelin like 1)
- SNCA (synuclein alpha)
- SNPH (syntaphilin)
- SPTA1 (spectrin alpha, erythrocytic 1)
- SPTB (spectrin beta, erythrocytic)
- STAT5B (signal transducer and activator of transcription 5B)
- TAL1 (TAL bHLH transcription factor 1, erythroid differentiation factor)
- TESPA1 (thymocyte expressed, positive selection associated 1)
- TMCC2 (transmembrane and coiled-coil domain family 2)
- TMOD1 (tropomodulin 1)
- TRIM58 (tripartite motif containing 58)
- TUBA8 (tubulin alpha 8)
- TUBB1 (tubulin beta 1 class VI)
- XIRP2 (xin actin binding repeat containing 2)
- XK (X-linked Kx blood group antigen, Kell and VPS13A binding protein)
